Gene list: Network map of SARS CoV 2 signaling
Species: Homo sapiens
Database: Harmonizome dataset WikiPathways Pathways 2024
Link: https://www.wikipathways.org/pathways/WP5115.html
Set type: pathway
Association: protein-pathway associations from curated pathways
Measurement: association by literature curation

Genes (254):
MAPK8, IL10, DDIT4, IL1B, IFNG, APOD, FGA, TRIM59, LGALS3BP, IFI44L, CD163, JUNB, HBD, CCNB2, CCL11, VPS36, ERLEC1, IGLL1, CARD11, CD247, GSN, CCL3, CTSZ, IFIT1, C1R,
CD8B, CTSD, EIF4E, OS9, PTGS2, NEK9, APOC1, CD8A, HSPA8, CXCL16, UPF1, PMPCB, ATG13, CXCL3, TP53I3, RHEB, FGF2, CCL21, APOH, MARK2, NFKB2, CRP, IFITM1, CCL20, NFATC3,
CCL22, SRP72, PIAS1, CASP3, GTF2F2, RAP1GDS1, TF, SRP19, IL18RAP, CCL4, SKAP1, TGFBR2, CTSL, FOS, MX1, CD3E, MLST8, CXCL5, IL33, MTOR, NLRP1, TRAF3, SERPINA5, CCL15, ITIH3,
RRM2, IL16, FYN, JAK2, GTSE1, LBP, EIF4EBP1, PTPN6, TBK1, RPS6, TRAF6, INTS4, CCL1, CDK1, BST2, CXCL10, IGFBP3, VPS41, ATP6AP1, JUN, TSLIG3A, CCR5, IRAK1, LARP1, TPO,
TLE3, IL22, AHR, IL1A, RTN4, VPS16, CXCL9, LCK, CD3G, CXCL1, IL5, CASP9, IL13, HLA-DRB5, CASP8, WDR74, NLRP3, ADAM9, VPS18, IL9, HIF1A, TBKBP1, APOL1, CCL5, EIF4A2,
CD4, UGGT2, PITRM1, CLCC1, GP1BA, IL17A, OAS2, ULK1, TRAF2, CXCR2, CFP, C1QBP, CFI, SMAD1, CCL8, IRF9, ACTB, CCL26, CASP5, ACTG1, CCR6, AKT1S1, G3BP1, DUSP1, FN1,
IFI27, TOMM70, MMP25, CD226, CCNB1, BIRC5, IL7, CXCL6, TLE1, CFB, IRF3, SIGMAR1, SACK1A, SRP54, AKT1, MYD88, TNFSF10, IFIH1, FGG, HBB, SERPINA10, TRO, MOV10, C1S, CD2,
PARP2, EGR1, CFH, CXCL13, RPTOR, CPN1, ALB, NPTX1, CXCL12, HP, VPS11, CTSB, CCL2, SELP, ITCH, CD14, ZAP70, IL21, VPS33A, RIGI, APOA1, CXCL2, CXCR1, GABARAPL2, TRPM2,
HRG, ITGA3, STEAP3, STAT1, SERPINE1, BTN3A1, HLA-DRA, IKBKG, TNF, IL6, LRG1, IFNB1, HLA-DRB1, DEPTOR, IFI6, COL7A1, IFITM3, MDN1, CXCL8, ATE1, JAK1, MAP1LC3B, FGB, IL18, NTRK1,
ITIH4, PF4, SAA2, CCL27, SDF2, APOM, ACE2, SAA1, PRKCQ, SMAD5, G3BP2, C8A, IL1R2, APOA2, RRAS, NKRF, IL12A, RAC1, MAVS, GGH, CAMK4, CEBPB, AGT, IL4, MIB1,
BID, ATP13A3, PRG3, COQ8B
